# CoA-dependent peptidyl-lysine N6-myristoyltransferase activity

Organism: Bos taurus
Source: Gene Ontology annotations
Aspect: molecular function
Evidence codes: IEA electronic annotation

Catalysis of the reaction: L-lysyl-[protein] + tetradecanoyl-CoA = CoA + H+ + N(6)-tetradecanoyl-L-lysyl-[protein].

Genes annotated directly (1):
- NMT2 (N-myristoyltransferase 2): enables, IEA

Identifier: GO:0140770
Parent terms: is a peptidyl-lysine N6-myristoyltransferase activity
